Organism: Homo sapiens
Source: Harmonizome dataset DisGeNET Gene-Phenotype Associations
Set type: phenotype
Association: gene-phenotype associations curated from genetic association studies
Measurement: genetic association by data aggregation from genome-wide association and other genetic association studies

Genes (29):
ADM2, C4A, CCL2, CCL5, CCR1, CCR5, CD86, CYP19A1, ERAP1, FAS, FST, HLA-B, IL10, IL12A, IL17A, IL23R, IL6R, KLRC4, LGALS1, MEFV, PARPBP, PECAM1, PLAAT4, SSRP1, STAT4,
TLR3, TLR4, TNFRSF1A, UBAC2

Set: Orchitis
Link: https://www.disgenet.org/browser/0/1/0/C0029191
